GO term: peptidyl-hypusine biosynthetic process
Species: Homo sapiens
Database: Gene Ontology annotations
Description: The modification of peptidyl-lysine to form hypusine, peptidyl-N6-(4-amino-2-hydroxybutyl)-L-lysine, an unusual amino acid synthesized post-translationally.
Identifier: GO:0008612
Synonyms: hypusine anabolism; hypusine anabolism from peptidyl-lysine; hypusine biosynthesis; hypusine biosynthetic process; hypusine biosynthetic process from peptidyl-lysine; hypusine formation
Parent terms: is a biosynthetic process; is a protein maturation
Aspect: biological process
Evidence codes: IEA electronic annotation; IMP mutant phenotype

Genes annotated directly (2):
- DOHH (deoxyhypusine hydroxylase): involved in, IMP PMID:16371467; IMP PMID:16533814; IMP PMID:19706422; IEA
- DHPS (deoxyhypusine synthase): involved in, IEA
